Organism: Homo sapiens
Source: Probes & Drugs

Targets (4):
- ALDH1A1 (aldehyde dehydrogenase 1 family member A1): biochemical pActivity 4.4
- MAPK1 (mitogen-activated protein kinase 1): biochemical pActivity 5.05
- MAPT (microtubule associated protein tau): biochemical pActivity 4.7
- SKA: biochemical pActivity 5.38

Compound: PD230636
